Organism: Drosophila melanogaster
Source: Alliance of Genome Resources disease annotations
Evidence codes: IEA electronic annotation

Associated genes (1):
- nis (no individualized sperm): implicated via orthology, IEA based on QRICH2 (Hsa)

Disease: spermatogenic failure 35
A spermatogenic failure characterized by multiple morphologic abnormalities of the flagella resulting in severely impaired sperm motility and infertility that has material basis in homozygous or compound heterozygous mutation in the QRICH2 gene on chromosome 17q25.1.
Identifier: DOID:0111914
Synonyms: QRICH2-RELATED CONDITION; SPGF35
Parent terms: is a autosomal recessive disease; is a spermatogenic failure
